Organism: Homo sapiens
Source: Harmonizome dataset GeneSigDB Published Gene Signatures
Set type: PubMedID
Association: gene-PubMedID associations by PubMedID of publication reporting gene signature
Measurement: association by data aggregation

Genes (50):
ACTA2 ANK3 CCN2 CCND2 CD36 CD9 CDH2 CDH6 CDKN2A COL4A1 COL4A2 CPA4 DMD DSG2 EFEMP1 F2R FGF1 FOXF1 FST GATA6 GCH1 GLRX GYG2 HCLS1 ICAM1
IGFBP5 IGFBP7 IL6 KRT18 MEST MYOZ2 NR2F1 PAPSS2 PDE10A PDGFA PLAT PLOD2 PLSCR4 PTGS2 PTX3 RGS4 RTN1 SERPINE1 SLC7A11 TCF21 TFPI TGFB2 TNFRSF11B VAMP2 VCAM1

Set: 15326482-Table1
Study: PMID:15326482
Link: http://genesigdb.org/genesigdb/signaturedetail.jsp?signatureId=15326482-Table1
